regulation of cell division
Bos taurus, Gene Ontology annotations

Any process that modulates the frequency, rate or extent of the physical partitioning and separation of a cell into daughter cells.

Identifier: GO:0051302
Parent terms: is a regulation of cellular process
Regulates: regulates cell division
Child terms with annotated genes: regulation of epidermal cell division (3); regulation of cytokinesis (52); positive regulation of cell division (34); negative regulation of cell division (10); regulation of stem cell division (4)
Aspect: biological process
Evidence codes: IBA biological aspect of ancestor; IEA electronic annotation; ISS sequence or structural similarity

Genes annotated directly (5):
- CIB1 (calcium and integrin binding 1): involved in, ISS; IEA
- FSD1 (fibronectin type III and SPRY domain containing 1): involved in, IBA
- NLRP5 (NLR family pyrin domain containing 5): involved in, ISS
- OOEP (oocyte expressed protein): involved in, ISS
- RACK1 (receptor for activated C kinase 1): involved in, ISS

Genes annotated directly: involved in, IEA (12):
- KIF18B (kinesin family member 18B)
- KAT2A (lysine acetyltransferase 2A)
- ZZZ3 (zinc finger ZZ-type containing 3)
- DR1 (down-regulator of transcription 1)
- MBIP (MAP3K12 binding inhibitory protein 1)
- TADA3 (transcriptional adaptor 3)
- EFHC1 (EF-hand domain containing 1)
- DLL1 (delta like canonical Notch ligand 1)
- SGF29 (SAGA complex associated factor 29)
- TADA2A (transcriptional adaptor 2A)
- KAT14 (lysine acetyltransferase 14)
- YEATS2 (YEATS domain containing 2)

Further genes annotated to more specific terms (73):
TAS1R2 CXCR5 LOC618377 MYC SETD2 RHOA CSPP1 TAL1 CALM2 CDC14B ATXN10 ARF6 DRD2 GIPC1 HTR2B NKX3-1 SIRT2 ANKRD53 NANOG KLHL9 ZFYVE26 CCP110 E2F8 GPR15LG PRKCE
VPS4A CHMP4C GIT1 PRC1 CENPV WNK1 KIF14 DRD3 AURKA CUL3 AURKB PTCH1 TGFB3 KLHL21 CETN2 MLLT3 SPAST PLK1 DCDC1 SVIL ECT2 SSTR5 PDXP PKP4 BIRC6
CDC42 CDK2AP2 RAB11FIP4 NUP62 KIF20A KDF1 KIF13A HDGF BECN1 MAP10 TP63 SFN BLM MDK KLHL13 FGF1 E2F7 SMYD5 ZFYVE19 KIF20B ENTR1 PIN1 SHH
